fatty-acyl-CoA binding
Homo sapiens, Harmonizome dataset GO Molecular Function Annotations 2023

Interacting selectively and non-covalently with acyl-CoA, any derivative of coenzyme A in which the sulfhydryl group is in thiolester linkage with a fatty acyl group. (Gene Ontology, GO_0000062)

Link: http://amigo.geneontology.org/amigo/term/GO:0000062
Set type: molecular function
Association: gene-molecular function associations from curated gene annotations
Measurement: association by literature curation

Genes (14):
- GCDH (glutaryl-CoA dehydrogenase)
- ALDH6A1 (aldehyde dehydrogenase 6 family member A1)
- LOC344967 (acyl-CoA thioesterase 7 pseudogene)
- ACOT7 (acyl-CoA thioesterase 7)
- ACBD6 (acyl-CoA binding domain containing 6)
- ACADVL (acyl-CoA dehydrogenase very long chain)
- PNPLA3 (patatin like domain 3, 1-acylglycerol-3-phosphate O-acyltransferase)
- SOAT2 (sterol O-acyltransferase 2)
- TSPO (translocator protein)
- ACBD4 (acyl-CoA binding domain containing 4)
- SOAT1 (sterol O-acyltransferase 1)
- ACBD7 (acyl-CoA binding domain containing 7)
- ACBD5 (acyl-CoA binding domain containing 5)
- SCP2 (sterol carrier protein 2)
